Organism: Mus musculus
Source: MSigDB 2026.2.Mm, GO biological process

Members (6):
Rasd1 Nlgn1 Nrxn1 Dlg4 Gm527 Mef2c

Gene list: GOBP_NMDA_SELECTIVE_GLUTAMATE_RECEPTOR_SIGNALING_PATHWAY
NMDA selective glutamate receptor signaling pathway
Exact source: GO:0098989
